interleukin-8 binding
Homo sapiens, Gene Ontology annotations

Binding to interleukin-8.

Identifier: GO:0019959
Synonyms: IL-8 binding
Parent terms: is a C-X-C chemokine binding
Aspect: molecular function
Evidence codes: IEA electronic annotation; IPI physical interaction

Genes annotated directly (3):
- CXCR1 (C-X-C motif chemokine receptor 1): enables, IPI with CXCL8 PMID:11564821; IEA
- CXCR2 (C-X-C motif chemokine receptor 2): enables, IPI with CXCL8 PMID:1840701; IEA
- A2M (alpha-2-macroglobulin): enables, IPI with CXCL8 PMID:10880251
